# Hsp90 protein binding

Organism: Mus musculus
Source: miEAA, miRPathDB GO Molecular function mature

microRNAs (1):
mmu-miR-33-5p
